Organism: Homo sapiens
Source: Human Protein Atlas (part 1 of 4)

Genes (2114):
- ABCA2: (cell type enhanced, 15770903.0 Intensity)
- ABCB9: (cell type enhanced, 1663418.1 Intensity)
- ABCC5: (group enriched, 99774.1 Intensity)
- ABHD12: (cell type enhanced, 33959462.1 Intensity)
- ABHD13: (group enriched, 437275.5 Intensity)
- ABI2: (cell type enhanced, 26087453.3 Intensity)
- ABR: (cell type enhanced, 38527031.8 Intensity)
- ABTB1: (cell type enriched, 7494.0 Intensity)
- ACAP3: (group enriched, 146233.2 Intensity)
- ACBD7: (group enriched, 838012.5 Intensity)
- ACOT7: (cell type enhanced, 89231144.1 Intensity)
- ACSBG1: (group enriched, 1811762.3 Intensity)
- ACSL3: (cell type enhanced, 18763262.7 Intensity)
- ACSL6 (acyl-CoA synthetase long chain family member 6): (group enriched, 30020856.2 Intensity)
- ACSM1: (cell type enriched, 1655309.2 Intensity)
- ACTL6B: (cell type enriched, 9415047.8 Intensity)
- ACTR3B: (group enriched, 29485623.6 Intensity)
- ADAM11: (group enriched, 1933989.8 Intensity)
- ADAM22: (group enriched, 9263453.4 Intensity)
- ADAM23: (group enriched, 5842467.4 Intensity)
- ADAP1: (group enriched, 14677662.8 Intensity)
- ADAR (adenosine deaminase RNA specific): (cell type enhanced, 127138246.1 Intensity)
- ADARB1: (group enriched, 11863669.1 Intensity)
- ADAT1: (group enriched, 3827974.9 Intensity)
- ADCY2: (group enriched, 3284323.4 Intensity)
- ADCY4: (cell type enriched, 49554.4 Intensity)
- ADCY8: (group enriched, 737392.8 Intensity)
- ADD2 (adducin 2): (group enriched, 57697897.9 Intensity)
- ADGRA1: (group enriched, 80998.1 Intensity)
- ADGRB1: (group enriched, 3666486.4 Intensity)
- ADGRB3 (adhesion G protein-coupled receptor B3): (group enriched, 793846.7 Intensity)
- ADGRL1: (group enriched, 4887224.4 Intensity)
- AEBP2: (group enriched, 87119.4 Intensity)
- AFF3: (cell type enriched, 71649.9 Intensity)
- AFF4: (cell type enhanced, 1359221.0 Intensity)
- AGAP3: (group enriched, 22898737.2 Intensity)
- AGBL4: (group enriched, 448061.2 Intensity)
- AGGF1: (group enriched, 453618.5 Intensity)
- AGPAT1: (cell type enriched, 9493167.2 Intensity)
- AGPAT4: (group enriched, 3784196.8 Intensity)
- AGTPBP1: (cell type enhanced, 1541321.6 Intensity)
- AHDC1: (cell type enriched, 9058347.9 Intensity)
- AJM1: (group enriched, 10521827.6 Intensity)
- AK5: (group enriched, 72720908.2 Intensity)
- AKAP5: (group enriched, 3668329.0 Intensity)
- AKAP8L: (cell type enhanced, 4577834.4 Intensity)
- AKAP9: (cell type enhanced, 69807769.8 Intensity)
- AKT3: (cell type enhanced, 5618741.1 Intensity)
- AKTIP: (cell type enhanced, 9022913.0 Intensity)
- ALG10B (ALG10 alpha-1,2-glucosyltransferase B): (cell type enriched, 32187820.0 Intensity)
- ALKBH2: (group enriched, 282743.0 Intensity)
- ALKBH6: (cell type enriched, 142453.1 Intensity)
- AMBRA1: (cell type enhanced, 2534473.2 Intensity)
- AMD1: (cell type enriched, 7038.4 Intensity)
- AMER2: (group enriched, 4556928.8 Intensity)
- AMER3: (cell type enriched, 126538.0 Intensity)
- AMIGO1: (group enriched, 2844814.1 Intensity)
- AMOT: (group enriched, 216369.9 Intensity)
- AMPH (amphiphysin): (group enriched, 92084114.1 Intensity)
- ANAPC16 (anaphase promoting complex subunit 16): (group enriched, 725430.5 Intensity)
- ANK2 (ankyrin 2): (group enriched, 144516326.2 Intensity)
- ANKH: (cell type enhanced, 15097443.9 Intensity)
- ANKRD29: (group enriched, 436253.9 Intensity)
- ANKRD30A: (cell type enriched, 42848.4 Intensity)
- ANKRD34A: (group enriched, 7703067.4 Intensity)
- ANKRD34C: (group enriched, 8696.5 Intensity)
- ANKRD39: (cell type enriched, 16376.0 Intensity)
- ANKRD46: (group enriched, 1234302.9 Intensity)
- ANKRD63: (group enriched, 151447.8 Intensity)
- ANKS1B (ankyrin repeat and sterile alpha motif domain containing 1B): (group enriched, 7048493.3 Intensity)
- ANO8: (cell type enhanced, 199045.2 Intensity)
- AP3B2: (group enriched, 47364114.8 Intensity)
- AP3M2: (group enriched, 10862973.1 Intensity)
- APBA1 (amyloid beta precursor protein binding family A member 1): (cell type enhanced, 2598860.8 Intensity)
- APBA2: (group enriched, 3541591.8 Intensity)
- APBB1: (group enriched, 1606608.6 Intensity)
- APLP1: (group enriched, 8815632.9 Intensity)
- APOF: (group enriched, 159512.2 Intensity)
- APP: (cell type enhanced, 29038289.2 Intensity)
- APTX: (cell type enhanced, 1228907.8 Intensity)
- ARC: (group enriched, 444953.4 Intensity)
- ARFGEF3: (cell type enhanced, 32185308.6 Intensity)
- ARHGAP20: (cell type enriched, 1275267.0 Intensity)
- ARHGAP26: (group enriched, 17182610.1 Intensity)
- ARHGAP33: (group enriched, 321741.0 Intensity)
- ARHGAP39: (cell type enhanced, 2308963.6 Intensity)
- ARHGAP44: (cell type enhanced, 3772146.5 Intensity)
- ARHGEF38: (cell type enriched, 103791.2 Intensity)
- ARHGEF4: (group enriched, 1979362.9 Intensity)
- ARHGEF9: (cell type enhanced, 6973825.3 Intensity)
- ARID5B: (cell type enhanced, 299583.5 Intensity)
- ARL10: (group enriched, 630737.3 Intensity)
- ARL4C: (cell type enriched, 102440.4 Intensity)
- ARL4D: (group enriched, 29456.8 Intensity)
- ARL5B: (cell type enhanced, 763566.1 Intensity)
- ARMC5: (group enriched, 185446.7 Intensity)
- ARMCX4: (group enriched, 579534.2 Intensity)
- ARPP21: (group enriched, 290768.1 Intensity)
- ARSK: (cell type enhanced, 18208.0 Intensity)
- ARX: (cell type enriched, 1014898.4 Intensity)
- ASAP1: (cell type enhanced, 16855428.0 Intensity)
- ASB3 (ankyrin repeat and SOCS box containing 3): (cell type enriched, 33968.7 Intensity)
- ASH1L: (cell type enriched, 198191.5 Intensity)
- ASIC2: (group enriched, 59568.6 Intensity)
- ASPHD1: (group enriched, 1620277.8 Intensity)
- ASPHD2: (group enriched, 1824209.0 Intensity)
- ASPNAT: (group enriched, 1288718.8 Intensity)
- ASTN1: (group enriched, 5264442.9 Intensity)
- ASTN2: (cell type enhanced, 516907.7 Intensity)
- ATCAY: (group enriched, 9032140.9 Intensity)
- ATF6B: (group enriched, 280443.2 Intensity)
- ATL1: (group enriched, 87864723.6 Intensity)
- ATN1: (group enriched, 540396.8 Intensity)
- ATP13A2: (cell type enhanced, 16297602.8 Intensity)
- ATP1A3: (group enriched, 283686597.1 Intensity)
- ATP2B1: (group enriched, 55032921.6 Intensity)
- ATP2B2: (group enriched, 45802380.5 Intensity)
- ATP2B3 (ATPase plasma membrane Ca2+ transporting 3): (group enriched, 6357205.5 Intensity)
- ATP2C1: (cell type enhanced, 8586228.8 Intensity)
- ATP6AP2 (ATPase H+ transporting accessory protein 2): (cell type enhanced, 15024332.9 Intensity)
- ATP6V1G2: (group enriched, 6075429.9 Intensity)
- ATP8A2: (group enriched, 1750246.7 Intensity)
- ATP9A: (group enriched, 29539333.8 Intensity)
- ATRNL1: (group enriched, 1363998.4 Intensity)
- ATRX: (cell type enhanced, 36436728.3 Intensity)
- ATXN1: (cell type enriched, 22868790.4 Intensity)
- ATXN7L1: (group enriched, 182512.6 Intensity)
- AUTS2: (cell type enriched, 78174.3 Intensity)
- AZI2: (group enriched, 2588141.9 Intensity)
- B3GALNT1: (group enriched, 114143.6 Intensity)
- B3GALT2: (cell type enriched, 1804909.3 Intensity)
- B3GAT1: (cell type enhanced, 638483.6 Intensity)
- B3GAT3: (cell type enhanced, 31911136.6 Intensity)
- B3GNT4: (group enriched, 15775.7 Intensity)
- B4GALNT1: (cell type enriched, 10378879.1 Intensity)
- B4GALNT4: (cell type enriched, 470409.8 Intensity)
- B4GALT2: (group enriched, 3559121.0 Intensity)
- B4GALT3: (group enriched, 45180.8 Intensity)
- B4GALT6: (cell type enriched, 7033.0 Intensity)
- B4GAT1: (cell type enhanced, 17729877.0 Intensity)
- BAALC: (group enriched, 1139062.0 Intensity)
- BACE1: (group enriched, 354540.5 Intensity)
- BAHCC1: (cell type enriched, 7136.7 Intensity)
- BAIAP2: (cell type enhanced, 50243862.6 Intensity)
- BAIAP3: (group enriched, 2398680.2 Intensity)
- BASP1: (group enriched, 549294491.9 Intensity)
- BBLN: (cell type enriched, 1009804.2 Intensity)
- BCAN: (group enriched, 79488418.2 Intensity)
- BCL11A: (group enriched, 8746921.7 Intensity)
- BCL11B: (cell type enhanced, 1641043.0 Intensity)
- BCL7A: (cell type enhanced, 870478.2 Intensity)
- BCL7B: (group enriched, 260431.5 Intensity)
- BCLAF1: (cell type enhanced, 83146876.2 Intensity)
- BEGAIN: (group enriched, 365011.7 Intensity)
- BEND4: (cell type enriched, 108945.2 Intensity)
- BEND5 (BEN domain containing 5): (group enriched, 3118438.0 Intensity)
- BET1: (group enriched, 602697.8 Intensity)
- BICRAL: (cell type enhanced, 157176.2 Intensity)
- BLTP3B: (group enriched, 6125068.0 Intensity)
- BLZF1: (group enriched, 703363.7 Intensity)
- BMAL1: (cell type enhanced, 1277437.7 Intensity)
- BMAL2: (cell type enriched, 201619.0 Intensity)
- BMERB1: (group enriched, 1215117.3 Intensity)
- BMPER: (group enriched, 763713.9 Intensity)
- BMPR2: (group enriched, 1206729.2 Intensity)
- BPIFA1: (cell type enriched, 3281972.7 Intensity)
- BPNT2 (3'(2'), 5'-bisphosphate nucleotidase 2): (cell type enhanced, 14263033.2 Intensity)
- BRD10: (cell type enriched, 8644.0 Intensity)
- BRD9: (cell type enhanced, 960150.0 Intensity)
- BRF1 (BRF1 general transcription factor IIIB subunit): (cell type enhanced, 424712.3 Intensity)
- BRF2: (group enriched, 37166.0 Intensity)
- BRI3BP: (cell type enhanced, 39090707.7 Intensity)
- BRINP2: (group enriched, 144490.3 Intensity)
- BRMS1L: (cell type enhanced, 1762173.4 Intensity)
- BRPF3: (group enriched, 1657075.9 Intensity)
- BRSK1: (group enriched, 8610911.2 Intensity)
- BRSK2 (BR serine/threonine kinase 2): (group enriched, 4463428.9 Intensity)
- BSCL2: (cell type enhanced, 26333114.2 Intensity)
- BTAF1: (cell type enhanced, 15954270.2 Intensity)
- BTBD1: (cell type enriched, 21662.6 Intensity)
- BTBD10: (cell type enriched, 15428086.4 Intensity)
- BTBD2: (cell type enhanced, 1143231.4 Intensity)
- BTBD8: (group enriched, 9228187.9 Intensity)
- BTBD9 (BTB domain containing 9): (cell type enhanced, 448482.9 Intensity)
- BTRC: (group enriched, 52373.1 Intensity)
- C10orf88: (cell type enriched, 230263.9 Intensity)
- C11orf68: (cell type enriched, 26289279.6 Intensity)
- C19orf47: (cell type enhanced, 502535.5 Intensity)
- C1GALT1: (cell type enhanced, 614367.1 Intensity)
- C1orf115: (cell type enriched, 9736.2 Intensity)
- C1orf216: (group enriched, 5530.8 Intensity)
- C1orf52: (cell type enriched, 4482.5 Intensity)
- C1QL3: (group enriched, 457380.2 Intensity)
- C1QTNF4: (cell type enhanced, 1516975.3 Intensity)
- C21orf140: (cell type enriched, 521498.3 Intensity)
- C2CD2: (cell type enhanced, 1141193.6 Intensity)
- C2CD4C: (group enriched, 6503078.4 Intensity)
- C2orf80 (chromosome 2 open reading frame 80): (cell type enriched, 3100.8 Intensity)
- C3orf38: (cell type enhanced, 86228.6 Intensity)
- CA10: (group enriched, 742157.8 Intensity)
- CA11: (group enriched, 2145186.1 Intensity)
- CA7: (group enriched, 8965.7 Intensity)
- CABLES2: (cell type enhanced, 109776.5 Intensity)
- CABP1: (cell type enhanced, 4724174.3 Intensity)
- CACNA1B (calcium voltage-gated channel subunit alpha1 B): (group enriched, 4402991.5 Intensity)
- CACNA1I (calcium voltage-gated channel subunit alpha1 I): (group enriched, 340202.8 Intensity)
- CACNA2D1: (group enriched, 69068044.7 Intensity)
- CACNA2D3: (group enriched, 3248467.5 Intensity)
- CACNA2D4: (cell type enhanced, 265858.6 Intensity)
- CACNB2: (cell type enhanced, 191262.4 Intensity)
- CACNB4: (group enriched, 1539090.4 Intensity)
- CACNG8: (group enriched, 163954.1 Intensity)
- CACTIN: (cell type enhanced, 96279.3 Intensity)
- CADM1 (cell adhesion molecule 1): (cell type enhanced, 8958403.2 Intensity)
- CADM2: (group enriched, 29229788.5 Intensity)
- CADM3: (group enriched, 14945123.9 Intensity)
- CADM4: (group enriched, 8734956.2 Intensity)
- CADPS: (cell type enhanced, 32944322.0 Intensity)
- CALB2: (group enriched, 14638571.3 Intensity)
- CALCOCO1: (cell type enhanced, 4669638.4 Intensity)
- CALY (calcyon neuron specific vesicular protein): (cell type enriched, 20953.0 Intensity)
- CAMK1G (calcium/calmodulin dependent protein kinase IG): (group enriched, 107281.3 Intensity)
- CAMK2A: (group enriched, 602288189.2 Intensity)
- CAMK2B: (group enriched, 112820089.4 Intensity)
- CAMK2G: (group enriched, 24460480.0 Intensity)
- CAMK4: (group enriched, 16097506.0 Intensity)
- CAMKK1 (calcium/calmodulin dependent protein kinase kinase 1): (group enriched, 23248697.3 Intensity)
- CAMKK2: (cell type enhanced, 14758539.6 Intensity)
- CAMKV: (group enriched, 63736831.3 Intensity)
- CAMLG: (cell type enhanced, 2264470.5 Intensity)
- CAMSAP2: (cell type enhanced, 9345138.7 Intensity)
- CAMTA1: (cell type enriched, 3557824.0 Intensity)
- CAMTA2: (cell type enriched, 1487201.7 Intensity)
- CANT1: (cell type enhanced, 1738078.8 Intensity)
- CAPRIN2: (group enriched, 5334811.9 Intensity)
- CARMIL3 (capping protein regulator and myosin 1 linker 3): (group enriched, 338325.8 Intensity)
- CASD1: (cell type enriched, 6700895.4 Intensity)
- CASKIN1: (group enriched, 17250116.1 Intensity)
- CASTOR2: (group enriched, 1455703.6 Intensity)
- CATSPERT: (cell type enriched, 13742.2 Intensity)
- CBARP: (group enriched, 47184137.7 Intensity)
- CBFA2T2: (group enriched, 245740.1 Intensity)
- CBLN2: (group enriched, 149596.4 Intensity)
- CBLN4: (group enriched, 100627.4 Intensity)
- CBX6: (cell type enhanced, 1483307.1 Intensity)
- CBX7: (cell type enhanced, 2420287.3 Intensity)
- CCAR2: (cell type enhanced, 177689965.9 Intensity)
- CCDC106: (cell type enriched, 1413273.0 Intensity)
- CCDC136: (group enriched, 8868815.8 Intensity)
- CCDC149: (group enriched, 515087.6 Intensity)
- CCDC166: (group enriched, 5544392.6 Intensity)
- CCDC177: (group enriched, 1418800.2 Intensity)
- CCDC184 (coiled-coil domain containing 184): (cell type enriched, 146072.0 Intensity)
- CCDC92: (group enriched, 4009874.5 Intensity)
- CCNC: (cell type enriched, 193127.1 Intensity)
- CCNL1: (cell type enhanced, 837277.0 Intensity)
- CCNQ (cyclin Q): (group enriched, 16132.1 Intensity)
- CCNT1: (group enriched, 354154.7 Intensity)
- CCSAP: (cell type enriched, 2814421.6 Intensity)
- CD2BP2: (cell type enhanced, 16148276.7 Intensity)
- CD99L2: (group enriched, 3159176.6 Intensity)
- CDC25A: (cell type enriched, 16577.7 Intensity)
- CDH10: (group enriched, 2523223.3 Intensity)
- CDH20 (cadherin 20): (group enriched, 3791353.5 Intensity)
- CDH22: (group enriched, 33361.5 Intensity)
- CDH4: (group enriched, 2318188.3 Intensity)
- CDH8: (group enriched, 356469.6 Intensity)
- CDH9: (group enriched, 1529978.6 Intensity)
- CDIP1: (group enriched, 376844.6 Intensity)
- CDK11A: (cell type enhanced, 247489.4 Intensity)
- CDK11B: (cell type enhanced, 48103874.0 Intensity)
- CDK14: (cell type enhanced, 3078428.6 Intensity)
- CDK17: (cell type enhanced, 671302.9 Intensity)
- CDK18: (cell type enhanced, 6723272.9 Intensity)
- CDK20: (group enriched, 184278.6 Intensity)
- CDK5: (group enriched, 19933095.6 Intensity)
- CDK5R1: (group enriched, 234892.8 Intensity)
- CDK5R2: (group enriched, 305503.5 Intensity)
- CDK7: (cell type enhanced, 3798446.4 Intensity)
- CDK9: (cell type enhanced, 6432049.8 Intensity)
- CDKL5: (group enriched, 8601310.3 Intensity)
- CDKN2D: (group enriched, 894304.8 Intensity)
- CDPF1: (cell type enriched, 50947.2 Intensity)
- CDR2: (cell type enhanced, 946131.9 Intensity)
- CDS1: (cell type enhanced, 1110334.7 Intensity)
- CDS2 (CDP-diacylglycerol synthase 2): (cell type enhanced, 31189982.5 Intensity)
- CDYL2: (cell type enriched, 537050.4 Intensity)
- CEBPZ: (cell type enhanced, 14150071.6 Intensity)
- CEBPZOS: (cell type enhanced, 164278.0 Intensity)
- CELF1: (cell type enhanced, 8628206.8 Intensity)
- CELF2: (cell type enriched, 42905075.4 Intensity)
- CELF3 (CUGBP Elav-like family member 3): (cell type enriched, 5012784.4 Intensity)
- CELF4: (cell type enriched, 13451655.4 Intensity)
- CELF5: (cell type enriched, 137764.7 Intensity)
- CELF6: (cell type enriched, 1137758.7 Intensity)
- CEND1: (group enriched, 133552114.3 Intensity)
- CENPV: (cell type enhanced, 26524840.6 Intensity)
- CENPVL3: (cell type enriched, 15772920.1 Intensity)
- CEP15: (group enriched, 42134.4 Intensity)
- CEP170B: (group enriched, 23850830.9 Intensity)
- CEP41: (cell type enhanced, 2314528.4 Intensity)
- CEP57: (group enriched, 1203894.2 Intensity)
- CEP68: (group enriched, 523528.2 Intensity)
- CERK: (cell type enhanced, 95001.4 Intensity)
- CERS1 (ceramide synthase 1): (group enriched, 5417423.1 Intensity)
- CERS6: (cell type enhanced, 1795902.3 Intensity)
- CFAP36 (cilia and flagella associated protein 36): (cell type enhanced, 818496.2 Intensity)
- CGREF1: (group enriched, 570193.1 Intensity)
- CHD2: (cell type enhanced, 15394598.8 Intensity)
- CHD3: (cell type enhanced, 13673002.8 Intensity)
- CHD5: (cell type enriched, 8355870.7 Intensity)
- CHD6: (group enriched, 1497293.8 Intensity)
- CHD8: (cell type enhanced, 2522333.6 Intensity)
- CHERP: (cell type enhanced, 23648344.0 Intensity)
- CHFR: (group enriched, 68906.1 Intensity)
- CHGA: (cell type enhanced, 7385511.3 Intensity)
- CHGB: (group enriched, 1310239.1 Intensity)
- CHL1 (cell adhesion molecule L1 like): (group enriched, 17609301.9 Intensity)
- CHML: (group enriched, 884738.9 Intensity)
- CHN1: (cell type enhanced, 1050827.0 Intensity)
- CHPF2: (cell type enhanced, 5159184.8 Intensity)
- CHRD: (group enriched, 240365.7 Intensity)
- CHRM1: (group enriched, 1848010.3 Intensity)
- CHRNA4: (cell type enriched, 10092.2 Intensity)
- CHRNB2: (group enriched, 24049.8 Intensity)
- CHST1: (cell type enhanced, 258229.8 Intensity)
- CHST10: (cell type enhanced, 3890654.3 Intensity)
- CHST11: (cell type enriched, 11622392.3 Intensity)
- CHST15: (cell type enriched, 312750.0 Intensity)
- CHSY3: (cell type enriched, 811420.2 Intensity)
- CIC: (cell type enhanced, 2025480.4 Intensity)
- CIZ1: (cell type enhanced, 4977762.4 Intensity)
- CLASP2 (cytoplasmic linker associated protein 2): (group enriched, 35821675.1 Intensity)
- CLASRP: (group enriched, 489592.8 Intensity)
- CLCN4: (group enriched, 401650.3 Intensity)
- CLCN6: (cell type enriched, 16369539.4 Intensity)
- CLCN7: (cell type enhanced, 5033355.1 Intensity)
- CLIP2: (group enriched, 35182398.0 Intensity)
- CLIP3: (group enriched, 2254821.9 Intensity)
- CLIP4 (CAP-Gly domain containing linker protein family member 4): (cell type enhanced, 675248.0 Intensity)
- CLK4: (group enriched, 594950.5 Intensity)
- CLSTN1: (group enriched, 18445373.3 Intensity)
- CLSTN2: (cell type enhanced, 309767.3 Intensity)
- CLSTN3: (cell type enhanced, 2655009.4 Intensity)
- CLTCL1: (group enriched, 216271.1 Intensity)
- CLVS1: (group enriched, 2507662.1 Intensity)
- CLVS2: (cell type enhanced, 19048571.3 Intensity)
- CMAS: (cell type enhanced, 136579609.7 Intensity)
- CMIP: (group enriched, 4032826.4 Intensity)
- CNKSR2: (group enriched, 9565845.9 Intensity)
- CNOT11 (CCR4-NOT transcription complex subunit 11): (cell type enhanced, 657202.6 Intensity)
- CNOT4 (CCR4-NOT transcription complex subunit 4): (cell type enhanced, 966395.1 Intensity)
- CNOT8 (CCR4-NOT transcription complex subunit 8): (cell type enhanced, 40807.7 Intensity)
- CNRIP1: (group enriched, 29948832.2 Intensity)
- CNTN3: (group enriched, 1223133.3 Intensity)
- CNTN5: (group enriched, 704658.7 Intensity)
- CNTN6: (group enriched, 2367529.6 Intensity)
- CNTNAP2: (group enriched, 24723595.3 Intensity)
- CNTNAP4: (group enriched, 4801290.7 Intensity)
- COIL: (cell type enhanced, 5697055.7 Intensity)
- COLGALT2: (group enriched, 264653.1 Intensity)
- COP1: (cell type enhanced, 2518368.0 Intensity)
- CORO2B (coronin 2B): (group enriched, 23404813.2 Intensity)
- CPD: (group enriched, 41716646.5 Intensity)
- CPEB2: (cell type enriched, 1866803.9 Intensity)
- CPEB3: (cell type enriched, 4341896.2 Intensity)
- CPEB4: (cell type enriched, 24177927.9 Intensity)
- CPLX1: (group enriched, 4356908.0 Intensity)
- CPLX2 (complexin 2): (group enriched, 6948541.2 Intensity)
- CPNE4: (group enriched, 1232837.4 Intensity)
- CPNE5: (group enriched, 10419020.9 Intensity)
- CPNE6: (group enriched, 23588789.5 Intensity)
- CPNE7: (group enriched, 5306047.5 Intensity)
- CPNE9: (group enriched, 1626992.1 Intensity)
- CPSF4: (cell type enhanced, 528760.0 Intensity)
- CPSF6: (cell type enhanced, 49358665.4 Intensity)
- CPSF7: (cell type enhanced, 66461723.0 Intensity)
- CPT1C: (cell type enhanced, 8228191.1 Intensity)
- CRACD: (cell type enhanced, 1601024.9 Intensity)
- CRACDL: (group enriched, 4520299.4 Intensity)
- CRAMP1: (cell type enhanced, 25640.1 Intensity)
- CREBL2: (group enriched, 114593.2 Intensity)
- CREG2: (cell type enriched, 1311838.4 Intensity)
- CRELD1: (cell type enhanced, 6751421.5 Intensity)
- CRHBP: (group enriched, 672514.4 Intensity)
- CRMP1: (group enriched, 115078902.7 Intensity)
- CRNKL1: (cell type enhanced, 22031443.5 Intensity)
- CRY2: (group enriched, 1243314.6 Intensity)
- CSGALNACT1: (cell type enhanced, 8334066.1 Intensity)
- CSMD1: (group enriched, 2863187.1 Intensity)
- CSMD2: (group enriched, 930334.1 Intensity)
- CSMD3: (cell type enriched, 66649.7 Intensity)
- CSNK1D: (cell type enhanced, 6965929.6 Intensity)
- CSNK1E: (cell type enhanced, 2151911.8 Intensity)
- CSNK1G3: (group enriched, 90283.2 Intensity)
- CSNK2A1: (cell type enhanced, 100251286.5 Intensity)
- CSNK2A2: (cell type enhanced, 31301677.4 Intensity)
- CSNK2B: (cell type enhanced, 6211074.8 Intensity)
- CSRNP2 (cysteine and serine rich nuclear protein 2): (cell type enriched, 124171.8 Intensity)
- CSRNP3: (cell type enriched, 935459.2 Intensity)
- CSTPP1: (group enriched, 452214.6 Intensity)
- CTIF: (cell type enhanced, 7365759.1 Intensity)
- CTNND2: (group enriched, 11527555.1 Intensity)
- CTTNBP2: (group enriched, 728471.5 Intensity)
- CUX2 (cut like homeobox 2): (cell type enriched, 37862.0 Intensity)
- CWC22: (cell type enhanced, 8774913.2 Intensity)
- CWC27: (cell type enhanced, 2332774.9 Intensity)
- CX3CL1: (cell type enriched, 2521917.8 Intensity)
- CXXC5: (cell type enhanced, 1266661.9 Intensity)
- CYB5D2 (cytochrome b5 domain containing 2): (group enriched, 218091.0 Intensity)
- CYFIP2: (group enriched, 18415725.1 Intensity)
- CYP46A1: (group enriched, 21510311.2 Intensity)
- CYP4X1: (cell type enhanced, 8029302.5 Intensity)
- CYRIA: (group enriched, 11526487.6 Intensity)
- CYTH1: (group enriched, 857299.0 Intensity)
- CYTH2: (cell type enhanced, 3513586.7 Intensity)
- DACH2: (cell type enriched, 534862.0 Intensity)
- DCAF1: (cell type enhanced, 9888663.2 Intensity)
- DCAF10: (cell type enhanced, 1606850.1 Intensity)
- DCAF13: (cell type enhanced, 6006265.6 Intensity)
- DCAF4: (group enriched, 5836.2 Intensity)
- DCAF5: (cell type enhanced, 7129003.7 Intensity)
- DCLK1: (group enriched, 121248754.0 Intensity)
- DCLK2: (group enriched, 18688639.6 Intensity)
- DCLK3: (group enriched, 1116471.7 Intensity)
- DCP2: (cell type enhanced, 203751.5 Intensity)
- DCUN1D2: (group enriched, 1025922.1 Intensity)
- DCUN1D3: (cell type enhanced, 146840.1 Intensity)
- DCUN1D4: (group enriched, 361172.9 Intensity)
- DCUN1D5: (cell type enhanced, 4991656.5 Intensity)
- DCX: (group enriched, 2072507.2 Intensity)
- DDA1 (DET1 and DDB1 associated 1): (group enriched, 2515646.5 Intensity)
- DDX10: (cell type enhanced, 9895591.2 Intensity)
- DDX25: (cell type enriched, 89250.7 Intensity)
- DDX50: (cell type enhanced, 66638443.0 Intensity)
- DDX51: (cell type enhanced, 8694581.0 Intensity)
- DEDD: (group enriched, 221955.5 Intensity)
- DEFB136: (cell type enriched, 230629.0 Intensity)
- DEGS1: (group enriched, 188500.3 Intensity)
- DENND5B: (cell type enhanced, 1046108.7 Intensity)
- DENND6B: (cell type enhanced, 52684.7 Intensity)
- DGCR6: (group enriched, 573609.6 Intensity)
- DGCR8: (cell type enhanced, 771353.1 Intensity)
- DGKB: (group enriched, 1082280.0 Intensity)
- DGKE: (cell type enhanced, 9283913.4 Intensity)
- DGKG: (group enriched, 5875178.5 Intensity)
- DGKI: (group enriched, 4270637.8 Intensity)
- DGKQ (diacylglycerol kinase theta): (cell type enhanced, 6056005.6 Intensity)
- DHX30: (cell type enhanced, 124586502.3 Intensity)
- DHX36: (cell type enriched, 10261581.1 Intensity)
- DHX57: (cell type enhanced, 7502922.0 Intensity)
- DHX9: (cell type enhanced, 816312664.5 Intensity)
- DIP2C: (cell type enhanced, 8717200.2 Intensity)
- DIPK1A: (cell type enriched, 837990.1 Intensity)
- DIPK1B: (cell type enhanced, 2193982.2 Intensity)
- DIRAS1: (group enriched, 19996511.7 Intensity)
- DIRAS2: (group enriched, 21131864.7 Intensity)
- DIXDC1: (cell type enhanced, 98302.8 Intensity)
- DKK3: (group enriched, 4111744.6 Intensity)
- DLG2: (group enriched, 35705943.1 Intensity)
- DLG3: (cell type enhanced, 8792344.8 Intensity)
- DLG4: (group enriched, 123622273.3 Intensity)
- DLGAP1: (group enriched, 7416222.4 Intensity)
- DLGAP2: (group enriched, 6853212.1 Intensity)
- DLGAP3: (group enriched, 4115423.4 Intensity)
- DLX1 (distal-less homeobox 1): (cell type enriched, 63549.2 Intensity)
- DMAP1: (cell type enhanced, 5662488.8 Intensity)
- DMRTC1: (cell type enriched, 7290.1 Intensity)
- DMRTC1B: (cell type enriched, 7290.1 Intensity)
- DMXL2: (group enriched, 34597506.9 Intensity)
- DNAJB14 (DnaJ heat shock protein family (Hsp40) member B14): (cell type enhanced, 700273.8 Intensity)
- DNAJB9: (group enriched, 183709.9 Intensity)
- DNAJC16: (cell type enriched, 1001695.0 Intensity)
- DNAJC18 (DnaJ heat shock protein family (Hsp40) member C18): (cell type enriched, 198541.0 Intensity)
- DNAJC27: (group enriched, 57742.2 Intensity)
- DNAJC28: (group enriched, 3665819.1 Intensity)
- DNAJC6: (group enriched, 64178623.6 Intensity)
- DNER: (cell type enriched, 11225.7 Intensity)
- DNM1: (group enriched, 237857080.0 Intensity)
- DNM3: (group enriched, 38814259.9 Intensity)
- DNMBP: (group enriched, 951052.5 Intensity)
- DOC2A: (group enriched, 7498930.9 Intensity)
- DOCK3: (group enriched, 14422032.1 Intensity)
- DOK6: (cell type enriched, 9308.6 Intensity)
- DOLK (dolichol kinase): (group enriched, 240103.3 Intensity)
- DOP1A: (cell type enhanced, 932258.2 Intensity)
- DPF1 (double PHD fingers 1): (group enriched, 1896222.4 Intensity)
- DPP10: (group enriched, 17572311.1 Intensity)
- DPP6: (group enriched, 49387507.8 Intensity)
- DPY19L1: (cell type enhanced, 2144217.3 Intensity)
- DPYSL2 (dihydropyrimidinase like 2): (group enriched, 1674641374.2 Intensity)
- DPYSL4: (group enriched, 49732238.2 Intensity)
- DPYSL5: (group enriched, 88136612.5 Intensity)
- DROSHA: (cell type enhanced, 569211.2 Intensity)
- DTX3: (group enriched, 1014035.0 Intensity)
- DVL1: (cell type enhanced, 478012.5 Intensity)
- DYNC1I1: (group enriched, 34852901.8 Intensity)
- DYNLL2 (dynein light chain LC8-type 2): (cell type enhanced, 4158462.2 Intensity)
- DYRK2: (group enriched, 3456390.0 Intensity)
- DZIP3: (cell type enhanced, 1126958.5 Intensity)
- EAF1: (group enriched, 586583.4 Intensity)
- EAPP: (group enriched, 162200.1 Intensity)
- EDEM2: (cell type enriched, 8103347.6 Intensity)
- EDRF1: (cell type enhanced, 64947.3 Intensity)
- EEIG2: (group enriched, 1571562.9 Intensity)
- EFNB3: (group enriched, 734390.4 Intensity)
- EGR1: (cell type enriched, 41771.7 Intensity)
- EIF1AD: (cell type enhanced, 325099.1 Intensity)
- EIF2AK2: (cell type enhanced, 30808930.1 Intensity)
- EIF3C: (cell type enhanced, 110599.8 Intensity)
- EIF4G3: (cell type enhanced, 73262548.7 Intensity)
- ELAPOR2: (group enriched, 4089560.8 Intensity)
- ELAVL2: (group enriched, 100919382.8 Intensity)
- ELAVL3: (cell type enriched, 88161279.4 Intensity)
- ELAVL4: (cell type enriched, 15071593.2 Intensity)
- ELFN1: (group enriched, 135377.3 Intensity)
- ELFN2: (group enriched, 1091044.0 Intensity)
- ELL2: (cell type enriched, 188605.1 Intensity)
- ELL3: (cell type enhanced, 7189.2 Intensity)
- ELMOD1: (group enriched, 1027639.3 Intensity)
- ELOVL4 (ELOVL fatty acid elongase 4): (cell type enriched, 286502.7 Intensity)
- EMC3: (cell type enhanced, 3561993.2 Intensity)
- EMC9: (cell type enhanced, 1207161.5 Intensity)
- ENC1: (cell type enriched, 5519942.6 Intensity)
- ENO2: (group enriched, 593457473.9 Intensity)
- ENOX1: (group enriched, 522076.5 Intensity)
- ENOX2: (cell type enriched, 497758.7 Intensity)
- ENSG00000288520: (cell type enhanced, 1851150.5 Intensity)
- ENSG00000290317: (group enriched, 31066.8 Intensity)

Gene class: Elevated expression in Neurons (cell type (protein))
